# chromosome, centromeric region (GO:0000775)

Organism: Drosophila melanogaster
Source: FlyEnrichr library GO Cellular Component 2018
Set type: genes annotated to a Gene Ontology cellular component

Genes (42):
- ADD1 (ADD domain-containing protein 1)
- aurB (aurora B)
- aust (australin)
- barr (barren)
- borr (borealin-related)
- cal1 (chromosome alignment defect 1)
- Cap-D2 (CAP-D2 condensin subunit)
- Cap-D3 (Chromosome associated protein D3)
- Cap-G (Chromosome associated protein G)
- cav (caravaggio)
- Cenp-C (Centromeric protein-C)
- CG11788 (uncharacterized protein)
- chb (chromosome bows)
- cid (centromere identifier)
- CycB (Cyclin B)
- Det (Deterin)
- flfl (falafel)
- Hmr (Hybrid male rescue)
- HP6 (Heterochromatin protein 6)
- Incenp (Inner centromere protein)
- Klp10A (Kinesin-like protein at 10A)
- Lhr (Lethal hybrid rescue)
- mei-S332 (meiotic from via Salaria 332)
- Mis12 (Mis12)
- mu2 (mutator 2)
- Noa36 (Noa36)
- NSD (Nuclear receptor binding SET domain protein)
- ord (orientation disruptor)
- Pp4-19C (Protein phosphatase 19C)
- PPP4R2r (Protein phosphatase 4 regulatory subunit 2-related protein)
- prod (proliferation disrupter)
- SA1 (Stromalin 1)
- solo (sisters on the loose)
- Su(var)2-HP2 (Su(var)2-HP2)
- Su(var)205 (Suppressor of variegation 205)
- Su(var)3-7 (Suppressor of variegation 3-7)
- Su(var)3-9 (Suppressor of variegation 3-9)
- sunn (sisters unbound)
- SuUR (Suppressor of Under-Replication)
- Trl (Trithorax-like)
- vtd (verthandi)
- XNP (XNP)
